Organism: Gallus gallus
Source: Gene Ontology annotations
Aspect: molecular function
Evidence codes: IEA electronic annotation

Genes annotated directly (1):
- SRR: enables, IEA

GO term: threonine racemase activity
Catalysis of the reaction: L-threonine = D-threonine.
Identifier: GO:0018114
Parent terms: is a amino-acid racemase activity
